cilium disassembly
Rattus norvegicus, Gene Ontology annotations

A cellular process that results in the breakdown of a cilium.

Identifier: GO:0061523
Synonyms: cilium resorption
Parent terms: is a cilium organization; is a organelle disassembly
Child terms with annotated genes: axonemal microtubule depolymerization (1)
Aspect: biological process
Evidence codes: IEA electronic annotation; ISO sequence orthology; ISS sequence or structural similarity

Genes annotated directly (5):
- Rrp7a (ribosomal RNA processing 7 homolog A): involved in, IEA; ISO
- Ccdc66 (coiled-coil domain containing 66): involved in, ISO
- Hdac6 (histone deacetylase 6): involved in, ISO
- Nedd9 (neural precursor cell expressed, developmentally down-regulated 9): involved in, ISO
- Aurka (aurora kinase A): involved in, ISS; ISO

Further genes annotated to more specific terms (1):
Kif19
